GO term: DNA-dependent protein kinase activity
Species: Rattus norvegicus
Database: Gene Ontology annotations
Description: DNA dependent catalysis of the reaction: ATP + a protein = ADP + a phosphoprotein.
Identifier: GO:0004677
Parent terms: is a protein serine/threonine kinase activity
Aspect: molecular function
Evidence codes: IEA electronic annotation; ISO sequence orthology

Genes annotated directly (2):
- Atm (ATM serine/threonine kinase): enables, ISO
- Prkdc (protein kinase, DNA-activated, catalytic subunit): enables, IEA; ISO
